# Pancreas_CT2_T lymphocyte

Organism: Homo sapiens
Source: Harmonizome dataset HuBMAP ASCT+B Augmented with RNA-seq Coexpression
Set type: cell type
Association: gene-cell type associations from curated genetic association studies
Measurement: association by various assays and literature curation

Genes (15):
- AOAH (acyloxyacyl hydrolase)
- BIN2 (bridging integrator 2)
- CD2 (CD2 molecule)
- CD3E (CD3 epsilon subunit of T-cell receptor complex)
- CD4 (CD4 molecule)
- CD53 (CD53 molecule)
- CD8A (CD8 subunit alpha)
- IL10RA (interleukin 10 receptor subunit alpha)
- ITGAL (integrin subunit alpha L)
- JAML (junction adhesion molecule like)
- LCP2 (lymphocyte cytosolic protein 2)
- PTPRC (protein tyrosine phosphatase receptor type C)
- SASH3 (SAM and SH3 domain containing 3)
- SLA (Src like adaptor)
- TAGAP (T cell activation RhoGTPase activating protein)
